# magnesium ion transmembrane transporter activity

Organism: Homo sapiens
Source: Gene Ontology annotations
Aspect: molecular function
Evidence codes: IBA biological aspect of ancestor; IDA direct assay; IEA electronic annotation; IMP mutant phenotype; ISS sequence or structural similarity; TAS traceable author statement

Enables the transfer of magnesium (Mg) ions from one side of a membrane to the other.

Genes annotated directly (9):
- MRS2 (magnesium transporter MRS2): enables, IMP PMID:11401429; IMP PMID:18384665; TAS; IBA
- CLDN16 (claudin 16): enables, TAS PMID:10390358
- CNNM2 (cyclin and CBS domain divalent metal cation transport mediator 2): enables, IBA; IEA
- CNNM4 (cyclin and CBS domain divalent metal cation transport mediator 4): enables, IBA; IEA
- TRPM6 (transient receptor potential cation channel subfamily M member 6): enables, IDA PMID:14576148; IEA
- TRPM7 (transient receptor potential cation channel subfamily M member 7): enables, IDA PMID:35561741; IEA
- ZDHHC13 (zDHHC palmitoyltransferase 13): enables, ISS; IEA
- MMGT1 (membrane magnesium transporter 1): enables, ISS; IEA
- SLC41A1 (solute carrier family 41 member 1): enables, IDA PMID:18367447; TAS; IEA

Genes annotated directly: enables, IEA (6):
NIPA2, NIPAL1, NIPAL2, NIPAL3, NIPAL4, SLC41A3

Genes annotated directly: enables, TAS; IEA (4):
- MAGT1 (magnesium transporter 1)
- SLC41A2 (solute carrier family 41 member 2)
- NIPA1 (NIPA magnesium transporter 1)
- TUSC3 (tumor suppressor candidate 3)

Shown not to apply (1):
- SLC11A1 (solute carrier family 11 member 1): enables, IDA PMID:39824808

Further genes annotated to more specific terms (1):
TMEM94

Identifier: GO:0015095
Parent terms: is a metal ion transmembrane transporter activity
Child terms with annotated genes: P-type magnesium transporter activity (1); magnesium:sodium antiporter activity (2)
